Cell type: shoot lateral meristem, shoot axis
Species: Oryza sativa
Database: Plant Cell Marker DataBase
Plant Ontology: PO:0006344
Tissue: shoot axis

Markers, experimental evidence (3):
- LOC_Os01g67100: PMID 18538315
- LOC_Os03g49880: PMID 12581309
- LOC_Os04g39770: PMID 23371950
